microRNA set: ZCCHC14
Species: Homo sapiens
Database: miEAA, NPInter precursor

microRNAs (1):
- hsa-mir-1301
